spinal muscular atrophy, Jokela type
Drosophila melanogaster, Alliance of Genome Resources disease annotations

A spinal muscular atrophy that is characterized by adult-onset of muscle cramps and fasciculations affecting the proximal and distal muscles of the upper and lower limbs and that has material basis in heterozygous mutation in the CHCHD10 gene on chromosome 22q11.

Identifier: DOID:0081356
Synonyms: SMAJ
Parent terms: is a autosomal dominant disease; is a spinal muscular atrophy
Evidence codes: IEA electronic annotation

Associated genes (3):
- CG31007 (uncharacterized protein): implicated via orthology, IEA based on CHCHD10 (Hsa), MIX17 (Sce)
- CG31008 (uncharacterized protein): implicated via orthology, IEA based on MIX17 (Sce)
- Chchd2 (Coiled-coil-helix-coiled-coil-helix domain containing 2): implicated, CEC (P{UAS-Chchd2.PA.G88V.V5}unspecified) PMID:31907391 | implicated via orthology, IEA based on CHCHD10 (Hsa), MIX17 (Sce)
